# blood circulation (GO:0008015)

Organism: Danio rerio
Source: FishEnrichr library GO Biological Process 2018
Set type: genes annotated to a Gene Ontology biological process

Genes (51):
acta2, adora2aa, atp1a2a, cbfb, ccm2, ccm2l, cmlc1, crip1, crip2, cryaba, cryabb, csrp3, dhfr, dhrs9, dldh, dlst, egf, gclc, hand2, hcn4, hs3st1l1, ik, ilk, junba, kcnh6a,
kcnk3a, kcnk3b, krit1, lmna, lrrc39, myh6, myl7, myot, myzap, nos1, popdc1, prdm16, rbfox1, scube2, shha, slc8a4a, smyd2a, smyd2b, sra1, taf1a, tcap, trdn, ttn.2, unc45a, vcla,
washc5
